Organism: Homo sapiens
Source: ChEA3 tissue library, other lower GI
Content: genes co-expressed with the factor in samples of this tissue

Co-expressed genes (300):
FOXC1, LRRC37A15P, RP11-456N14.6, AC093724.2, KRT18P63, BDNF, RP11-106M3.2, RP11-50E11.2, FMO2, PNOC, HCG9P5, NR2E3, RP4-631H13.6, RPL12P14, PTPRQ, PRIM2, TPTE2, ZNRF2P2, GREP1, YTHDF3, RP3-511B24.5, AC011999.1, IDS, SCAMP1, MYADML2,
OR8T1P, RP13-210D15.9, PFN1P10, AC055876.1, RP11-611O2.3, CTC-459F4.6, COCH, MRPL35P2, KCNIP2, NT5C1B, AC016582.2, DFFBP1, CDRT15, AC090958.5, RP11-262H14.11, RPS21P4, RP11-453E17.3, NLRP3P1, DEFB109D, RPSAP41, AP005242.1, XXBAC-BPG181B23.6, RIOX1, PPP1R2, NUP210P3,
FIGNL2, SPDYE12, ST7, AP002884.2, AC010547.9, RP11-404P21.9, PARP4P3, PPP1R2P6, AC144568.4, RP11-382B18.5, RP11-478C6.2, H2BP2, CTD-2313N18.7, PGBD4P3, NPM1P23, SMURF2P1, UBE2L4, RP11-123K3.4, CTC-295J13.3, RPL23AP32, ZNF705EP, ZBTB32, RP11-55J15.2, RP11-474N8.9, ESRRAP2,
ZBTB45P1, OFD1P6Y, CDR1, GS1-259H13.13, NBPF1, DEFB109A, RP11-23J9.6, NBPF6, FAM27B, TSLP, RP11-58C22.1, ABCB1, IFNWP19, PDPK2P, NIPA2P1, RP11-179A10.3, MGAT2, KDM4E, RP11-741G21.1, RP5-1059H15.1, FADS2B, FAM25A, RP1-152L7.5, C1QTNF9B, PTCHD3P1,
AC010642.2, RP11-157L3.6, TSPEAR, RBMY2EP, MT1CP, CH17-478G19.2, NBPF22P, AC092835.2, RP11-472I20.5, PFN1P3, DEFB109B, GPR79P, XKR7, AL450992.6, TMEM247, RP11-536C10.20, DCP1A, RP11-193F5.4, SPTLC1P1, RP11-690I21.3, HMGN2P47, AP1B1P1, PTP4A1P6, CPSF1P1, FOXD3,
RP11-576N17.3, FBP2, RP11-368M16.7, BP-2171C21.2, CTXN2, MS4A15, SVIL2P, RP11-12A20.13, CTD-2547E10.6, UOX, OR10Y1P, EAF1, VPS11, API5P2, RP11-244E17.1, RP11-141C7.5, RP3-465N24.5, RP11-40F6.1, GPN1, RBBP4P2, NFATC3, MRPS31P4, TRGV1, RP11-84A14.6, TBC1D26,
IL36RN, TRBV27, BMS1P7, ACR, ENPP7P2, MYH1, RNY4P13, NBPF4, RP11-206L10.8, HMGN2P28, RP11-586K12.13, KCNN2, ENPP7P4, RP11-403I13.9, PCBP2P1, TTC4P1, PLGLB2, ANTXRLP1, VENTXP6, RP11-91K8.4, CD99P1, MOXD2P, RP11-69H7.2, PTMAP4, RP11-505K9.4,
OR5BK1P, CRHBP, GOLGA8M, CCDC192, AC025263.3, OR5BT1P, ACSM5P1, KCNJ10, OR2A42, RP11-15B24.3, CTC-312O10.2, CEACAM20, LINC03124, PDZK1P1, RP11-23J9.3, MRPS6P2, ACTN3, PKD1L3, FAM91A1, GS1-600G8.4, RP11-885B4.2, OOSP1, RP11-128B16.5, RP11-83J16.3, TRGV3,
GAPDHS, CPLX3, AC213203.1, RP11-723O4.3, RP11-702H23.2, IMPA1P1, SLC25A24P1, PFN1P4, CCDC196, AC096579.13, HCG27, ENPP7P3, PFN1P6, RP11-343C2.9, MYOT, ATXN3L, RP11-495P10.10, RPL23AP1, SULT1A3, RBMY2TP, RP11-10K17.3, RP11-303G3.6, AC007228.8, COX7BP2, MYH2,
RP11-481L19.3, HNRNPA1P33, ALPP, RP11-756A22.7, FAM86FP, MED28P7, NBPF7P, C5orf67, AC018804.6, FAM187B2P, ENPP7P7, RP11-440I14.4, NBPF5P, KRT89P, AC027682.1, FAM91A3P, CEP164P1, BMS1P3, RP11-550I24.3, RP11-141C7.2, RP11-369J21.13, AKR1C8, AC130709.1, CYP4F23P, KRTAP5-2,
PCBP2, RP11-481L19.2, SUGT1P1, PFN1P9, PPP1R2P1, RP11-345F18.1, CYP4A26P, CHRNB2, KIZ, RP11-23J9.7, MALL, HSFY2, STRIP1, LRRC77P, ANTXRL, RP11-403I13.4, RP11-64D22.5, CTC-250P20.2, HNRNPA3P7, CCDC179, RPS9P1, AC243587.1, HMGN2P5, ST3GAL1P1, SEC16B,
ANKRD18CP, OR2A1, FAM238A, RP11-236F9.2, NPM1P43, SNX18P26, RP5-875O13.7, MRPL35P3, AC007326.1, RP11-848G14.2, TRGV4, PRSS51, RP11-192I24.1, UBE2L2, HCG22, BMS1P21, RP11-508N22.9, SIGLEC6, RP4-614O4.11, SERPINA15P, UBE2Q2P6, DNMT3L, OR52V1P, FBXW10B, ALX3

Transcription factor: HOXA1 (homeobox A1)
